# abnormal circulating interferon-beta level

Organism: Mus musculus
Source: Mouse Genome Informatics, Mammalian Phenotype annotations of single-gene genotypes

anomaly in the amount in the blood of one of the type I interferons produced by fibroblasts in response to stimulation by live or inactivated virus or by double-stranded RNA with antiviral, antiproliferative, and immunomodulating activity

Genes whose perturbation gives this phenotype (2):
- Adar (adenosine deaminase, RNA-specific): Adar<tm2Phs>/Adar<tm2Phs> PMID:19060901
- Gpr183 (G protein-coupled receptor 183): Gpr183<tm1Lex>/Gpr183<tm1Lex> PMID:24386204

Further genes annotated to more specific terms (41):
Ccdc50, Cgas, Ddx46, Ddx60, Dhx58, Hcfc2, Hectd3, Ifi204, Ifnb1, Irf7, Irf9, Lrrc55os, Lrrc8e, Lsm3, Marchf2, Marchf5, Mavs, Mmp9, Otud1, Peli1, Rnf115, Rnf122, Snrnp40, Sting1, Tmem106a,
Tmem268, Trim13, Trim35, Trim38, Trim41, Trim65, Ube2s, Usp18, Usp20, Usp21, Usp49, Wwp2, Xaf1, Zc3h7ait, Zcchc3, Zdhhc1

Identifier: MP:0008550
Synonyms: abnormal circulating beta-IFN level; abnormal circulating beta-interferon level; abnormal circulating IFN-beta level
Parent terms: is a abnormal circulating interferon type I level
Child terms with annotated genes: increased circulating interferon-beta level (18); decreased circulating interferon-beta level (23)
